# axon target recognition (GO:0007412)

Organism: Mus musculus
Source: miEAA, GO Annotations indirect mature

microRNAs (15):
mmu-miR-5101, mmu-miR-1a-3p, mmu-miR-362-5p, mmu-miR-452-5p, mmu-miR-758-3p, mmu-miR-206-3p, mmu-miR-34b-5p, mmu-miR-181b-5p, mmu-miR-30a-5p, mmu-miR-495-3p, mmu-miR-124-3p, mmu-miR-381-3p, mmu-miR-30d-5p, mmu-let-7d-5p, mmu-miR-340-5p
